Organism: Homo sapiens
Source: Gene Ontology annotations
Aspect: biological process
Evidence codes: IBA biological aspect of ancestor; IDA direct assay; IEA electronic annotation

Genes annotated directly (5):
- PDE11A (phosphodiesterase 11A): involved in, IBA
- PDE2A (phosphodiesterase 2A): involved in, IBA
- PDE10A (phosphodiesterase 10A): involved in, IBA
- THBS1 (thrombospondin 1): involved in, IDA PMID:17416590
- MTNR1B (melatonin receptor 1B): involved in, IEA

GO term: negative regulation of receptor guanylyl cyclase signaling pathway
Any process that decreases the rate, frequency or extent of receptor guanylyl cyclase signaling pathway.
Identifier: GO:0010754
Synonyms: negative regulation of cGMP-mediated signalling
Parent terms: is a negative regulation of signal transduction
Regulates: negatively regulates receptor guanylyl cyclase signaling pathway
